Organism: Homo sapiens
Source: Enrichr library Rummagene transcription factors
Set type: gene sets mined from supplementary tables of open-access papers
Resource: https://rummagene.com/

Genes (17):
E2F1, E2F4, E2F7, GATA4, GATA6, KLF15, MECOM, NR1D1, PATZ1, PRDM6, SP2, SP3, STAT5B, STAT6, THAP11, WT1, ZNF335

Gene set: PMC8425303-supplementary Figures Tables bbaa435.docx-5-Target E2F6 E2F6
Study: PMC8425303
